Organism: Homo sapiens
Source: ChEA3 tissue library, pancreas
Content: genes co-expressed with the factor in samples of this tissue

Co-expressed genes (300):
MTA2, NFYA, NONO, KDM4A, CDK2, PLEKHA8, ZBTB39, KDM1A, AGO1, TGIF2, TBC1D14, NDST1, SMARCD1, CRKL, GANAB, MAML1, RFX5, UBTD2, RCC2, USP22, CNOT6, ZDHHC20, KDM3B, TOMM40L, EEF1G,
ASXL1, E2F3, SNRNP200, USP28, STK35, CNOT1, ZNF45, PBX2, KDM5B, UBFD1, PHF13, CBX2, PLCG1, LSM14B, PIP5K1A, DDX23, WDFY1, LRP6, MAPK14, NT5C2, YAP1, AIF1L, ISY1-RAB43, SUFU, WWC2,
AMER1, SH3BP5L, MTMR1, ATP11C, AMMECR1L, ADAM17, SPINDOC, STIMATE, ZBTB12, UBE2E1, SNX19P3, ZNF260, SMO, CACHD1, EXOC7, TRIM24, FAM168A, APAF1, ANKRD33B, VANGL1, TET3, GLDC, CBX1, FRAT1, HEATR6,
JPT2, B3GLCT, CCNJL, AMOTL2, HNRNPUL2-BSCL2, CHD8, AJUBA, SSRP1, ADGRA3, CAPRIN1, DENND5A, TMPO, SLC38A1, ZBTB9, CKAP5, JADE3, AMOT, NUP50, MEX3C, TRIM5, ANKRD52, DBN1, PARP1, PRTG, NUP160,
FREM2, UBQLN4, ARHGAP19, TESK2, IGF2BP1, MYCL, STK26, LAMA1, TDP1, DDX42, ARHGAP42, IGSF3, HNRNPK, ATP11B, CABLES2, SPTAN1, ZNF48, IQCJ-SCHIP1, MERTK, FRAT2, PPP2R5D, ZNF354C, QRICH1, RAP2A, CSNK2A1,
TUBB, MTOR, NOP9, ZSWIM3, RBM15B, IDE, GCN1, MFN2, CCNJ, RBBP9, CCDC117, RYK, ZNF202, KEL, DDB1, FBN3, LIFR, FZD2, ZKSCAN4, APH1A, CTD-3214H19.4, C5, HNRNPH1, DCAF7, TIMELESS,
TGIF2-RAB5IF, CLIC4, TMEM123, GTF3C2, SAE1, CS, DCP2, OXSR1, AC104131.1, RP11-520B13.8, NR6A1, TMEM221, KIAA1191, NUFIP2, TAF5L, ZBTB34, GTF2IP4, FTSJ3, POLDIP3, ZMYM3, YEATS2, SEPHS1, FZD7, MSH6, ALDH18A1,
SP1, POFUT1, ZFP90, MSANTD3-TMEFF1, DNMT3B, ZMYM4, STOX1, PSEN1, SPATA31H1, MEX3A, CAMKK2, SMARCD2, TET1, XRCC5, ALS2, EIF4G1, PABPC4L, UBXN7, DPY19L3, CYFIP1, LYSMD1, CBS, QKI, OPRL1, CDC25A,
ASH2L, NSD2, ABCB10, HYCC1, STRIP1, ZBED4, ADIPOR2, LARP4, YPEL4, FOXO3B, ZSCAN23, LARS2, CDV3, SEPTIN8, LLGL1, KMT5A, RPL4, LIN28B, RPLP0, ZNF217, RAB35, E2F5, SPRING1, NOTCH2, FOXA1,
ZNF286A, QARS, SSC4D, SMARCAD1, AMOTL1, DIPK2A, TM9SF4, TENT5B, SRGAP2D, CIB2, LDHB, PHGDH, DAG1, AC125232.1, FZD4, UNG, IGDCC4, GNRHR2P1, IGF2R, TMTC4, ADAMTS19, UBE2R2, NFRKB, ADO, SHMT2,
CERS2, TCF12, ZNF146, LATS2, HIC2, HNRNPUL1, ACVR2B, PRRG1, SCYL2, HNRNPA0, LARP4B, LPCAT1, CAVIN4, DHX8, STX6, SOX11, TBL1XR1, LIN7A, NAP1L1P1, EXT1, TRAM2, ATP7B, XKRX, PURG, DHCR24,
RBAK, SERINC5, SKP2, ZBTB40, TRIM71, IPO9, ARNT, FRAS1, HNRNPA1, TOP2B, DUSP9, G3BP1, PIP4K2B, CCDC134, ZNF625-ZNF20, CPOX, ALX3, PRKAB2, SLC7A3, NIPSNAP1, WDCP, HIF1AN, IL17RD, AHCY, BAG6

Transcription factor: ZNF740 (zinc finger protein 740)
